Transcription factor: ZNF827 (zinc finger protein 827)
Species: Homo sapiens
Database: ChEA3 tissue library, innate immunity
Content: genes co-expressed with the factor in samples of this tissue

Co-expressed genes (300):
ZNF532, EBF1, TMTC4, KLHL42, MYH10, TJP1, PAX3, DZIP3, ST8SIA1, ABI2, DZIP1, CDH2, ZNF711, KIAA1549, SMARCA1, MBOAT2, LRATD1, CELSR2, FAM171A1, KIF3A, CNTNAP2, VANGL2, MYEF2, PNMA8A, YES1,
ZNF536, HMGN1, NDRG4, LSM14A, NCAM2, PCDH7, SPTBN1, TCAF1, RCN2, ZNF334, MID1, FNBP1L, PNMA2, ADGRL2, MAGI1, RUFY3, RFX4, TUSC3, ANK2, MARK1, SEMA6A, CACHD1, MAP9, DCLK2, SGCB,
FZD3, DCLK1, IRS1, NLGN4X, GRIA3, PDZRN3, KAZN, SCRN1, IGDCC4, MAPK10, ZIC1, KIAA0408, SNAP91, GPM6B, SCN2A, NEO1, DENND2A, FRRS1L, TSPAN6, RBFOX2, WNK3, FAM171B, SOX11, PGAP1, PFN2,
CASTOR3P, DACH1, MAP6, CTNND2, GLI3, PTPRD, PLEKHG1, DLG3, SOX9, TMEM263, PARD3, CXADR, POU3F3, NMNAT2, CCDC102B, SYT11, SCHIP1, NAP1L3, ZIC4, GPRASP1, KIF5C, SLC35F1, ENAH, NPAS3, FAT3,
DDAH1, NOVA1, ROBO1, IL17RD, KIAA1549L, GRIA4, MAGI2, NCKAP1, SORBS1, PEG3, MN1, MAP2, PCDHB2, RP3-403A15.5, GPRASP2, NOS1AP, PARD3B, DAB1, ADGRB3, DBN1, JAM2, CACNG8, TENM3, NOVA2, WNT3,
DPP10, PCDHB10, PCDH10, CASK, PPFIA2, SDK1, NAP1L1, FMN2, MPDZ, USP22, GRIA1, FEZ1, NOL4, LRRC4C, EPB41L4B, ARHGEF25, LRRN1, LRCH2, NINL, CALB2, DLG5, CADPS, KIF5A, CLIP3, CASD1,
KIF21A, RP11-382A20.3, MMP16, PAM, TP53BP1, CBX1, RUNX1T1, PRICKLE2, MAP1B, MEGF10, AXIN2, ARK2C, KLC1, TMEM178B, B3GALNT1, FGF11, ID4, PREX2, ARL10, DYNC1LI2, ASXL3, STOX2, CDC42BPA, NRCAM, IRX2,
CNPY1, MSL1, PPP2R2B, NUDT11, ADGRL3, ELAVL2, PCDHA6, CRMP1, FLRT3, HTATSF1, ARFGEF3, ARHGAP21, PTPN21, PHF21B, TRPC1, EFNB2, POU3F2, SLAIN1, SCN3B, MCC, RAB6B, HNRNPDL, YAP1, CFDP1, CRB2,
MYT1L, CNN3, GPR161, SERTAD4, ZNF608, RSF1, SOX1, TTC3, PDE3A, LRRC7, OGA, COL4A5, TOX3, CHL1, TRIM9, TMEM132C, TUBB2B, RCN1, AUTS2, SRGAP3, MEX3A, PCDHGB6, CRISPLD1, FSTL5, GPM6A,
PCDH17, PGAP4, ATCAY, POU3F4, SV2A, PPP1R9A, MORN4, PCDH15, DLG2, TMEFF1, ENOX1, PPP1R3C, AFDN, FBXO11, PCDHGB7, NDFIP1, ANKRD50, GOLGA2P10, CPE, NFIA, WASF3, CD24, CNTN4, NAP1L2, ZNF423,
ZFYVE9, NR2F2, CACNA2D1, CPLX2, ZIC3, AGAP1, SALL2, MAGI3, ZNF521, SOBP, JAM3, TMEM47, TMEM200C, PAK3, TENM2, SGCE, ZEB1, MCF2L, SCN3A, RAB3C, LRP6, SCD5, CSRNP3, RFTN2, ST8SIA2,
KIFAP3, ROBO2, DCX, RNF182, TRIM2, NBEA, RCOR2, TSPAN5, NFIB, NES, FIGN, BCL9, CTNNA2, PLS3, DPYSL5, ZFHX4, RGMB, ADCY1, KIF26B, ZIC2, ATRX, RFX3, BCHE, CADM2, ELMOD1
